Organism: Homo sapiens
Source: Enrichr library Virus-Host PPI P-HIPSTer 2020
Set type: human proteins that interact, or are predicted to interact, with a virus or viral protein
Resource: http://phipster.org/

Genes (25):
- ATM (ATM serine/threonine kinase)
- BRCA1 (BRCA1 DNA repair associated)
- BRDT (bromodomain testis associated)
- CDK2 (cyclin dependent kinase 2)
- CSNK2A1 (casein kinase 2 alpha 1)
- CTNNB1 (catenin beta 1)
- GRB2 (growth factor receptor bound protein 2)
- HSP90AA1 (heat shock protein 90 alpha family class A member 1)
- LRRK2 (leucine rich repeat kinase 2)
- RB1 (RB transcriptional corepressor 1)
- RBL1 (RB transcriptional corepressor like 1)
- RBL2 (RB transcriptional corepressor like 2)
- SFN (stratifin)
- SRC (SRC proto-oncogene, non-receptor tyrosine kinase)
- STAT1 (signal transducer and activator of transcription 1)
- STAT3 (signal transducer and activator of transcription 3)
- SYVN1 (synoviolin 1)
- TRIB3 (tribbles pseudokinase 3)
- U2AF2 (U2 small nuclear RNA auxiliary factor 2)
- YWHAB (tyrosine 3-monooxygenase/tryptophan 5-monooxygenase activation protein beta)
- YWHAE (tyrosine 3-monooxygenase/tryptophan 5-monooxygenase activation protein epsilon)
- YWHAG (tyrosine 3-monooxygenase/tryptophan 5-monooxygenase activation protein gamma)
- YWHAH (tyrosine 3-monooxygenase/tryptophan 5-monooxygenase activation protein eta)
- YWHAQ (tyrosine 3-monooxygenase/tryptophan 5-monooxygenase activation protein theta)
- YWHAZ (tyrosine 3-monooxygenase/tryptophan 5-monooxygenase activation protein zeta)

Set: Human papillomavirus type 103 E2 protein
